# Mesothelial cell, Undefined

Organism: Homo sapiens
Source: CellMarker 2.0
Tissue: Undefined
Condition: normal

Marker genes (2):
- LRRN4 (leucine rich repeat neuronal 4): experiment (PMID 21984916)
- UPK3B (uroplakin 3B): experiment (PMID 21984916)

Cell Ontology: CL:0000077
Papers: LRRN4 and UPK3B are markers of primary mesothelial cells. PloS one 2011 (PMID 21984916)
